Disease: gastrointestinal system cancer
Species: Saccharomyces cerevisiae S288C
Database: Alliance of Genome Resources disease annotations
Description: An organ system cancer located in gastrointestinal tract that is manifested in organs of the gastrointestinal system.
Identifier: DOID:3119
Synonyms: cancer of digestive system; cancer of gastrointestinal tract; cancer of the digestive system; cancer of the gastrointestinal tract; digestive system cancer; digestive system cancers
Parent terms: is a organ system cancer; is a Gastrointestinal Neoplasms
Child terms with annotated genes: pharynx cancer (19); hepatobiliary system cancer (172); intestinal cancer (169); stomach cancer (69); esophageal cancer (42); oral cavity cancer (32); gastrointestinal stromal tumor (9)
Further genes annotated only to more specific terms: 316
Evidence codes: ISS sequence or structural similarity

Associated genes (1):
- RAD5 (DNA helicase RAD5): implicated, ISS based on HLTF (Hsa) PMID:18316726
